TAZ (tafazzin, phospholipid-lysophospholipid transacylase)
Homo sapiens, TFLink, small- and large-scale evidence

Targets (276):
AANAT, ACP1, ADAMTS8, ADAMTSL5, ADNP, ADSS1, ALG3, AMOTL2, ANKRD1, ANKRD63, ANKRD9, ANKS6, ARAP1, ARHGAP28, ARHGEF39, ARTN, ATAT1, ATL2, ATXN2, AVPR1B, BATF3, BCAM, BEND6, BIRC2, BNIP1,
C9, CACNB3, CAMTA2, CAPS2, CASKIN2, CATSPERG, CBLN3, CBX2, CBX4, CCDC124, CCDC85C, CCDC88B, CDC42EP4, CDH24, CDK11A, CDK6, CDS2, CEACAM7, CELSR3, CEP85, CFAP99, CGB1, CHD2, CHD8, CHDH,
CIMIP2C, CLDN6, CLPB, CMTM3, CNN3, COL8A2, CORO1A, CORO6, CRY2, CRYBG1, CSK, CUX1, CXADR, CXCR4, CYB561D1, CYP2E1, CYREN, DAB2, DDN, DEAF1, DHX34, DKK1, DNAAF3, DNMT3A, DOCK8,
DST, EARS2, EHD1, EIF1B, EIF2AK1, EIF5A2, EPOR, ESAM, ESPN, ETV4, EXD3, EXOC3L4, FAM222A, FER, FKBP7, FLT3LG, FMN1, FOXL2NB, FOXO6, FRMD6, FSD1L, FXYD5, GALK1, GLIPR1L2, GNA11,
GPAT4, GPI, GPNMB, H3-3A, HARBI1, HHAT, HMCN1, HOOK2, HPCA, IL17RB, ISG20, ITGA3, ITM2C, JUP, KCTD11, KHNYN, KIAA1328, KRT8, KSR1, L1CAM, LEMD1, LEMD2, LMNA, LRP6, LSP1,
LTBP1, LTBP2, LZTS2, MAP2K3, MAP3K15, MAP6D1, MARCHF7, MCAM, MED13, MELTF, METTL21A, MGRN1, MIEN1, MNMIP1, MOV10L1, MRPL34, MYBBP1A, MYO19, NDUFAF8, NME2, NOTCH1, NOXA1, NR1H3, NXPH3, ODAD1,
OSGEPL1, PAQR4, PARP1, PAX5, PCNA, PCOLCE, PDE4A, PDSS2, PDXK, PDZD7, PEF1, PFDN4, PGAM1, PHLDB1, PIGS, PIGW, PIR, PITPNC1, PITX3, PIWIL2, PKMYT1, PKP4, PLCB3, PLEC, PLXNB2,
PLXNB3, POLR2D, PPP1R26, PPP1R3E, PPP2R5A, PRKAB1, PRKACA, PRPF40B, PRPF6, PRR11, PTPN11, PTPN14, RAB8A, RASAL1, RASGRP2, RBBP5, REEP5, RELT, RFX2, RNF39, RORA, RPAP2, RPGR, RPIA, RPL36,
RPL6, RPS6KA1, RRAS, RRP12, SAMD10, SEPTIN9, SERTAD2, SFN, SGPL1, SH2B3, SH3BP4, SKA2, SLC4A8, SLC7A6, SLCO3A1, SMTN, SNORC, SNX8, SOCS3, SPEG, SPINK2, SRCIN1, SRF, SRI, STARD10,
STK17A, STMN1, STRA6, STX16, STX16-NPEPL1, SUPV3L1, SYMPK, SYNJ2, TBC1D4, TEAD1, TEPSIN, TERF2, TFAP2C, TFR2, TGFB1I1, THBS1, THEM4, TIMM44, TJP2, TMEM170A, TMEM179B, TMEM86A, TMOD1, TNNT1, TOGARAM2,
TPGS2, TRIB2, TRIB3, TSEN54, TTYH2, TXNRD2, UBE2O, UBFD1, UNC5CL, USF2, VEGFA, VEPH1, VPS72, ZBTB34, ZBTB39, ZBTB4, ZCCHC4, ZDHHC8, ZFYVE28, ZNF217, ZNF385C, ZNF417, ZNF423, ZNF638, ZSCAN29,
ZZEF1
